Organism: Rattus norvegicus
Source: Enrichr library MoTrPAC 2023
Set type: genes responding to endurance training in rat tissues
Resource: https://motrpac-data.org/

Up-regulated or higher (12):
- AABR07039446.1
- Abca8a (ATP-binding cassette, subfamily A (ABC1), member 8a)
- Caskin2 (cask-interacting protein 2)
- Fzd4 (frizzled class receptor 4)
- Gstm5 (glutathione S-transferase, mu 5)
- Inpp5a (inositol polyphosphate-5-phosphatase A)
- Kcnma1 (potassium calcium-activated channel subfamily M alpha 1)
- LOC100911224
- Prxl2a (peroxiredoxin like 2A)
- Snip1 (Smad nuclear interacting protein 1)
- Tmtc1 (transmembrane O-mannosyltransferase targeting cadherins 1)
- Uckl1 (uridine-cytidine kinase 1-like 1)

Down-regulated or lower (15):
Hdac6 Ppm1b Mapt Smad3 Scarb2 Myh9 Cep170 Mllt11 Ubd Rps6ka3 Sh3glb1 Tnfrsf21 Hspa5 Cpa1 Abl1

Gene set: T56-Vastus-Lateralis Male 8W
